GO term: transcription coactivator activity
Species: Aspergillus nidulans FGSC A4
Database: Gene Ontology annotations
Description: A transcription coregulator activity that activates or increases the transcription of specific gene sets via binding to a DNA-binding transcription factor at a specific genomic locus, either on its own or as part of a complex. Coactivators often act by altering chromatin structure and modifications. For example, one class of transcription coactivators modifies chromatin structure through covalent modification of histones. A second class remodels the conformation of chromatin in an ATP-dependent fashion. A third class modulates interactions of DNA-bound DNA-binding transcription factors with other transcription coregulators. A fourth class of coactivator activity is the bridging of a DNA-binding transcription factor to the general (basal) transcription machinery. The Mediator complex, which bridges sequence-specific DNA binding transcription factors and RNA polymerase, is also a transcription coactivator.
Identifier: GO:0003713
Synonyms: transcription co-activator activity
Parent terms: is a transcription coregulator activity
Aspect: molecular function
Evidence codes: IBA biological aspect of ancestor; IEA electronic annotation

Genes annotated directly (4):
- ANIA_04861 (transcription elongation factor DST1): enables, IEA
- ANIA_04928 (transcription factor TFIIB): enables, IEA
- ANIA_07143 (putative ribosome associated DnaJ chaperone Zuotin): enables, IEA
- nctB (negative cofactor 2 transcription regulator complex subunit NCB2): contributes to, IEA

Genes annotated directly: enables, IBA; IEA (4):
adaB, ANIA_00879, ANIA_05598, ANIA_05806

Genes annotated directly: enables, IBA (9):
- ANIA_02701 (protein hamE)
- ANIA_03063 (putative regulatory factor Sgt1)
- mbf1 (multiprotein-bridging factor 1)
- med6 (mediator complex subunit MED6)
- ANIA_02078 (uncharacterized protein)
- med7 (mediator complex subunit MED7)
- ANIA_05099 (protein lafA)
- ANIA_00440 (histone acetyltransferase NGG1)
- sin4
